Organism: Homo sapiens
Source: Enrichr library Jensen COMPARTMENTS
Set type: proteins located in a subcellular compartment
Resource: http://compartments.jensenlab.org/

Genes (151):
UIMC1 CFAP20 PLCD1 MON1B CDH2 SRY GAS1 RUNX3 AMIGO2 NOG LAT2 ERG BMP7 TBP DR1 ANXA6 MMP25 PNP E2F4 RNF217-AS1 NEBL C19orf48P BAMBI APBA1 AOC3
ACTN1 MED27 THY1 PAG1 ERLIN2 MXD4 RPRM TGFBR3 SEPTIN3 MT1A BMP5 DRAP1 GDF5 FST SLIT1 TRDMT1 FCGR3B GREM1 ZFX RIC8A NCOR1 SEPTIN5 WIF1 TESMIN BASP1
GTF2B DYSF CAV2 LYN UPK1B SEPTIN11 MXI1 NOTUM MOXD1 IPO13 INHA SURF4 CARTPT SLIT3 CRYAB PRDM2 DHCR24 FRK SLC26A3 GSX1 LIN37 HDAC1 GREM2 SFRP5 MXD1
SMPD3 MYC APMAP LCK MAX BTAF1 NCS1 CDH13 HSPB8 SIN3B ABI2 ALX4 CD4 CST8 PDHB ABCC6 BMP4 LRP1 SLC27A4 UPP1 ANXA2 SRC TNS3 PRNP FLOT1
BMP8B MGAT5 SVIL SFRP2 MED10 HOTAIR CCNA1 GZMM SRI SELENON CAV1 CD55 ANXA7 RB1 MRS2 LIN52 CORO1A CHRD UPK3A CBR1 GDI2 B3GALNT1 LIN54 DLD PTGER2
MYBL2 DAND5 MSR1 AOC2 CXCL3 PGAP3 SCG5 BMP2 FCGR1A NCSTN RRAD MED29 MED7 PHB1 ELF2 STOM KCNIP3 SERPING1 DNMT3L RBL1 SOAT1 KRT6B FLOT2 LIN9 GDF10
SALL3

Set: RNA polymerase II transcription repressor complex
